PBX4 (Homo sapiens): relations recorded in curated interaction databases

PBX4 interacts with AIRIM (IntAct/BioGRID) [PMID 32296183]; ARHGEF3 (IntAct/BioGRID) [PMID 32296183]; BCAP31 (IntAct/BioGRID) [PMID 30021884]; BCL6 (IntAct/BioGRID) [PMID 32296183]; BFSP2 (IntAct/BioGRID) [PMID 32296183]; C14orf119 (IntAct/BioGRID) [PMID 32296183]; CCM2L (IntAct/BioGRID) [PMID 32296183]; CDKN2C (IntAct/BioGRID) [PMID 32296183]; CFTR (IntAct) [PMID 35156780]; CHCHD2 (IntAct/BioGRID) [PMID 32296183]; CLCNKA (IntAct/BioGRID) [PMID 32296183]; CPNE7 (IntAct/BioGRID) [PMID 32296183]; CRNN (BioGRID) [PMID 33961781]; DR1 (IntAct) [PMID 32814053]; EIF1AD (IntAct/BioGRID) [PMID 32296183]; EIF3B (BioGRID) [PMID 32296183]; EIF3F (IntAct/BioGRID) [PMID 32296183]; EXOC8 (IntAct/BioGRID) [PMID 32296183]; FUS (IntAct) [PMID 32814053]; GADD45GIP1 (IntAct/BioGRID) [PMID 32296183]; GEM (IntAct/BioGRID) [PMID 32296183]; GINS4 (IntAct/BioGRID) [PMID 32296183]; GPANK1 (IntAct/BioGRID) [PMID 32296183]; GTF2B (IntAct) [PMID 32814053]; GTF3C3 (IntAct) [PMID 32814053].
PBX4 interacts with HNRNPH1 (BioGRID) [PMID 26760575]; HOXB2 (IntAct/BioGRID) [PMID 32296183]; HOXB5 (IntAct/BioGRID) [PMID 32296183]; HOXC5 (IntAct/BioGRID) [PMID 32296183]; HOXC8 (IntAct/BioGRID) [PMID 32296183]; HOXD4 (IntAct/BioGRID) [PMID 32296183]; HSBP1L1 (IntAct/BioGRID) [PMID 32296183]; HTT (IntAct) [PMID 32814053]; IFNA8 (IntAct) [PMID 33179750]; IFT20 (IntAct/BioGRID) [PMID 32296183]; IPO13 (IntAct/BioGRID) [PMID 25416956, 29892012, 31515488, 32296183]; KDM1A (IntAct/BioGRID) [PMID 32296183]; KLHL38 (IntAct/BioGRID) [PMID 32296183]; LMO2 (IntAct/BioGRID) [PMID 32296183]; MAGOHB (IntAct/BioGRID) [PMID 32296183]; MAPK9 (IntAct/BioGRID) [PMID 32296183]; MBD3 (IntAct/BioGRID) [PMID 32296183]; MEIS1 (BioGRID) [PMID 33961781]; MEIS2 (IntAct/BioGRID) [PMID 26186194, 28514442, 32296183, 33961781]; MEIS3 (BioGRID) [PMID 33961781]; MIPOL1 (IntAct/BioGRID) [PMID 32296183]; NCK2 (IntAct/BioGRID) [PMID 32296183]; NEK6 (IntAct/BioGRID) [PMID 32296183]; NUTF2 (IntAct/BioGRID) [PMID 32296183]; OSTF1 (BioGRID) [PMID 32296183].
PBX4 interacts with PACSIN2 (IntAct/BioGRID) [PMID 32296183]; PBX2 (BioGRID) [PMID 33961781]; PGRMC1 (IntAct/BioGRID) [PMID 30021884]; PICK1 (IntAct/BioGRID) [PMID 32296183]; PIH1D2 (IntAct/BioGRID) [PMID 32296183]; PIK3R3 (IntAct/BioGRID) [PMID 32296183]; PKNOX1 (IntAct/BioGRID) [PMID 26186194, 28514442, 32296183, 33961781]; PKNOX2 (IntAct/BioGRID) [PMID 32296183, 33961781]; PPL (IntAct/BioGRID) [PMID 32296183]; RANBP3 (BioGRID) [PMID 32296183]; RBX1 (IntAct/BioGRID) [PMID 32296183]; RIPPLY1 (IntAct/BioGRID) [PMID 32296183]; RIPPLY2 (IntAct/BioGRID) [PMID 32296183]; RNF123 (BioGRID) [PMID 29676528]; RPN1 (IntAct/BioGRID) [PMID 30021884]; SCNM1 (IntAct/BioGRID) [PMID 32296183]; SEC22B (IntAct/BioGRID) [PMID 30021884]; SERTAD1 (IntAct/BioGRID) [PMID 32296183]; SMARCD1 (IntAct/BioGRID) [PMID 32296183]; SMIM15 (IntAct/BioGRID) [PMID 30021884]; SOD1 (IntAct) [PMID 32814053]; SOX2 (BioGRID) [PMID 34732716]; SPANXN2 (IntAct/BioGRID) [PMID 32296183]; SPANXN3 (IntAct/BioGRID) [PMID 32296183]; SPG21 (IntAct/BioGRID) [PMID 32296183].
PBX4 interacts with TARDBP (IntAct) [PMID 32814053]; TFIP11 (IntAct/BioGRID) [PMID 25416956, 29892012, 31515488, 32296183]; TRIM41 (IntAct/BioGRID) [PMID 32296183]; TSEN15 (IntAct/BioGRID) [PMID 32296183]; TSSK3 (IntAct/BioGRID) [PMID 32296183]; TXNDC9 (IntAct/BioGRID) [PMID 32296183]; UBTFL1 (IntAct/BioGRID) [PMID 32296183]; USHBP1 (IntAct/BioGRID) [PMID 32296183]; USP15 (BioGRID) [PMID 33961781]; USP20 (BioGRID) [PMID 32296183]; WWOX (IntAct/BioGRID) [PMID 32296183]; ZNF276 (BioGRID) [PMID 33961781]; ZNF330 (IntAct/BioGRID) [PMID 32296183].